nephrogenic diabetes insipidus type 2
Xenopus tropicalis, Alliance of Genome Resources disease annotations

A nephrogenic diabetes insipidus that is characterized by the inability of the renal collecting ducts to absorb water in response to antidiuretic hormone and that has material basis in heterozygous, homozygous, or compound heterozygous mutation in the gene encoding the aquaporin-2 water channel (AQP2), which maps to chromosome 12q13.

Identifier: DOID:0081061
Synonyms: AQP2-RELATED DISORDER; autosomal nephrogenic diabetes insipidus; autosomal nephrogenic diabetes insipidus-2; NDI2; Nephrogenic Diabetes Insipidus 2; Nephrogenic Diabetes Insipidus, Type II
Parent terms: is a autosomal dominant disease; is a autosomal recessive disease; is a nephrogenic diabetes insipidus
Evidence codes: IEA electronic annotation

Associated genes (2):
- aqp2 (aquaporin 2): implicated via orthology, IEA based on AQP2 (Hsa), Aqp2 (Mmu)
- aqp2l (aquaporin-2): implicated via orthology, IEA based on AQP2 (Hsa), Aqp2 (Mmu)
